Autosomal dominant spastic paraplegia type 4 ORPHA:100985
Homo sapiens, Enrichr library Orphanet Augmented 2021

Set type: genes associated with a disease
Resource: http://www.orphadata.org/

Genes (101):
SP3, EPC2, DCAF17, BRWD3, ZNF484, GNA13, DICER1, RBM27, ZNF708, PUM2, CEP350, CREB1, ZNF81, DCUN1D1, BCLAF1, PJA2, TRIM23, VCPIP1, AGTPBP1, GTF2A1, STRN, PPP4R3B, DDX6, EXOC5, SBNO1,
LEMD3, ATAD2B, OSBPL8, ZNF92, PHF3, RAPGEF6, TASOR, SWT1, ZNF678, IREB2, MIB1, KIDINS220, DCP2, MED13, SP4, NPAT, SHOC2, PPIP5K2, PDS5B, KIF2A, ZDHHC17, TAOK1, ZBTB11, TRAPPC11, ETNK1,
RO60, ZNF644, BLTP3B, SCYL2, ZNF518A, MATR3, RC3H2, SMARCAD1, MARCHF7, ATF2, FOXN2, SMARCA5, ERCC6L2, ACAP2, AQR, RNGTT, RSBN1, TRIM33, USP33, RNF2, PPP4R2, ZBTB33, USP34, LIN54, ZNF451,
WAPL, KLHL28, TRAPPC8, PIKFYVE, RHOT1, KLHL8, PAPOLG, PHIP, CTDSPL2, LCORL, USP37, CSNK1G3, WASHC4, ZMYM2, SPAST, N4BP2, GABPA, LIN7C, RLIM, SMCHD1, MBTD1, ZNF148, UBXN2B, SENP6, TXNDC16,
OPA1
